Gene list: SW403 LARGE INTESTINE
Species: Homo sapiens
Database: Enrichr library Cancer Cell Line Encyclopedia
Set type: genes highly expressed in a cancer cell line relative to other lines
Resource: https://portals.broadinstitute.org/ccle/home

Genes (262):
A1CF, ABCC6, ABHD12B, ABHD13, ABRA, ACSL6, ACTL10, ACVR1B, ACVRL1, ADCK5, ADH6, AIFM3, AKR1C4, AKR7A3, ALG5, ANKRD40CL, ANKS4B, ANO9, ANXA13, AOC1, APOBEC1, AQP1, AQP5, ARSD, ARSL,
ASB4, ASCL2, ATP10B, ATP2C2, AXIN2, B3GAT1-DT, B3GNT8, BCL2L15, BTNL8, C2, C3orf85, C8G, C9orf152, C9orf57, CACNA1D, CCDC170, CCL24, CCR6, CDH17, CDHR5, CDX1, CEL, CES2, CFTR, CHP2,
CLCN2, CLDN2, CLRN3, COG6, CRYL1, CST1, CST4, CYP27A1, CYP2B6, CYP39A1, DECR2, DEFA5, DEFA6, DGKH, DKK4, DNAJC3-DT, DPEP1, DSG3, EFNA3, ELAPOR1, ENGASE, EPHB3, EPS8L3, ERICH4, ERN2,
ETV7, EVX1, FAAH, FABP1, FAM3B, FAM3D, FBXL6, FBXL8, FCSK, FGFR4, FREM1, FUT3, FUT6, FZD10, FZD10-AS1, GCM1, GFPT1, GGT6, GIPC2, GJB1, GMNC, GPA33, GPR155, GPR15LG, GPR35,
GRM8, GSTA1, GUCA2A, GUCY2C, HAO2, HMGCS2, HNF4G, HOTTIP, HOXA11-AS, HOXA13, HSD11B2, HSD3B1, IFT172, IFT88, IGSF22, IHH, IL22RA1, ILDR1, IYD, KCNQ1, KLC4, KLK1, KRT23, LACC1, LECT2,
LGALS4, LGR6, LINC00324, LINC01558, LMF1, LOC100128893, LOC100129463, LOC100132234, LOC100134229, LOC100289255, LOC100505908, LOC100505933, LOC100505989, LOC100506373, LOC100506380, LOC100506791, LOC100506983, LOC100507274, LOC100507398, LOC100509205, LOC100616668, LOC113230, LOC388780, LOC400099, LOC400643,
LOC441179, LOC641467, LOC730102, LOC93432, LRP4, LRRC19, LRRC2, LRRC31, LRRC36, LRRC66, LY6G6D, LYZ, LZTS3, MEP1A, MLXIPL, MOGAT3, MRPS31, MTRF1, MUC13, MUC17, MYO1A, MYO7B, NAT2, NAT8B, NKD1,
NOD2, NOSTRIN, NOTUM, NOX1, NR1I2, OVGP1, PCDH20, PHGR1, PIWIL2, PLA2G4F, PLEKHB1, PMFBP1, PNLIPRP2, POF1B, PPP1R12B, PPP1R14D, PPP1R1B, PRAP1, PRLR, PROSER1, PSMA5, PTPRO, RALGAPA2, RBP2, RET,
RIPK3, RNF32, RNF43, SAMD5, SAP18, SAXO5, SEC16B, SEMG1, SERP2, SGK2, SLC15A1, SLC22A3, SLC25A15, SLC39A5, SLC44A4, SLC5A1, SMIM2-AS1, SMOC2, SOWAHA, SOX14, SP5, SPATA13, SPINK1, SPINK4, ST6GALNAC1,
STARD13, STYXL2, SUGT1, TBX10, TDRD3, TFF3, TGM3, THRA, TIPARP-AS1, TLDC2, TM4SF20, TM4SF5, TMC7, TMEM132C, TMEM176A, TMEM176B, TMEM74B, TMEM92, TMPRSS2, TNNC2, TPRN, TRABD2A, UBAC2-AS1, UNC5CL, UPK1A,
UPK3A, USH1C, UTP14C, VIL1, VWA8, WBP4, WFDC10A, WNK2, WWP2, XKRX, XPNPEP2, ZNF511
